Organism: Mus musculus
Source: Mouse Genome Informatics, Mammalian Phenotype annotations of single-gene genotypes

Genes whose perturbation gives this phenotype (1):
- Chd7 (chromodomain helicase DNA binding protein 7): Chd7<Gt(XK403)Byg>/Chd7<+> PMID:29168327

Further genes annotated to more specific terms (1):
- Msx2 (msh homeobox 2)

Phenotype: abnormal cerebellum vermis lobule VIII morphology
any structural anomaly of the lobule found just caudal to lobule VII
Identifier: MP:0009996
Synonyms: abnormal cerebellar pyramid morphology; abnormal pyramid of vermis morphology; abnormal pyramis of cerebellum morphology; abnormal vermal pyramis morphology
Parent terms: is a abnormal cerebellum posterior vermis morphology; is a abnormal cerebellum vermis lobule morphology
Child terms with annotated genes: absent cerebellum vermis lobule VIII (1)
